Gene list: anorexia nervosa
Species: Homo sapiens
Database: Harmonizome dataset GAD Gene-Disease Associations
Description: An eating disorder characterized by refusal to maintain a healthy body weight, and an obsessive fear of gaining weight due to a distorted self image. (Human Disease Ontology, DOID_8689)
Set type: disease
Association: gene-disease associations curated from genetic association studies
Measurement: genetic association by data aggregation from genome-wide association and other genetic association studies

Genes (17):
- AGRP (agouti related neuropeptide)
- NTNG1 (netrin G1)
- SLC6A2 (solute carrier family 6 member 2)
- SLC6A4 (solute carrier family 6 member 4)
- SPATA17 (spermatogenesis associated 17)
- ESR2 (estrogen receptor 2)
- AKAP6 (A-kinase anchoring protein 6)
- TNF (tumor necrosis factor)
- KCNN3 (potassium calcium-activated channel subfamily N member 3)
- LRP2 (LDL receptor related protein 2)
- DRD2 (dopamine receptor D2)
- VGLL4 (vestigial like family member 4)
- ZNF804B (zinc finger protein 804B)
- KCNK3 (potassium two pore domain channel subfamily K member 3)
- NALF1 (NALCN channel auxiliary factor 1)
- HTR2A (5-hydroxytryptamine receptor 2A)
- COMT (catechol-O-methyltransferase)
